Organism: Mus musculus
Source: Enrichr library WikiPathways 2016
Set type: genes taking part in a curated pathway
Resource: http://www.wikipathways.org/index.php/Download_Pathways

Genes (59):
Adamts4, Adamts5, Adamts1, Akt1, Alpl, Bmp6, Bmp7, Bmpr1a, Cab39, Chst11, Col10a1, Col2a1, Cst5, CTSV, Ddr2, Enpp1, Fgf18, Fgf2, Fgfr1, Fgfr3, Frzb, Ghr, Gli3, Hdac4, Hmgcs1, Ift88,
Igf1, Igf1r, Igf2, Ihh, Kif3a, Mef2c, Mgp, Mmp13, Mmp9, Nkx3-2, Plat, Plau, Prkaca, Ptch1, Pth1r, Pthlh, Pth, Runx2, Runx3, Scin, Serpinh1, Spp1, Slc38a2, Sox5, Sox6,
Sox9, Stat1, Stat5b, Tgfb1, Tgfb2, Thra, Timp3, Vegfa

Set: Endochondral Ossification Mus musculus WP1270
